microRNA set: RRP7A
Species: Homo sapiens
Database: miEAA, NPInter mature

microRNAs (3):
hsa-miR-125b-5p, hsa-miR-331-3p, hsa-miR-455-3p
